Organism: Saccharomyces cerevisiae S288C
Source: Saccharomyces Genome Database phenotype annotations

Genes whose perturbation gives this phenotype (1):
- RPD3 (histone deacetylase RPD3): null, classical genetics, no-phosphate medium, Proportion of cells with plasma-membrane localized Pho84p-GFP peaks at 6h and decreases to 15% by 8  PMID:16087743

Phenotype: endocytosis: premature
The uptake and delivery of external materials or membrane constituents by the invagination of a small region of the plasma membrane to form a new membrane-bounded vesicle.
